tip47
Homo sapiens, Harmonizome dataset GeneRIF Biological Term Annotations

Set type: biological term
Association: gene-biological term associations from literature-supported statements describing functions of genes
Measurement: association by literature curation

Genes (8):
IGF2R, PLIN1, PLIN2, PLIN3, PNPLA4, RAB18, RAB9A, SERPINF1
